# JARID1B-DAIN 22020125 ChIP-Seq ESCs Mouse

Organism: Mus musculus
Source: Enrichr library ChEA 2022
Set type: target genes near binding peaks of a transcription factor in ChIP experiments
Resource: https://maayanlab.cloud/chea3/

Genes (1470):
Avpi1, Calm3, Cyp1a2, Cyp11b1, Nr5a2, Cdc42bpg, Tmtc1, Rxfp4, Ncor1, Taf9, Batf2, Rock2, Prdm1, Ube2l6, Ntn3, Msh6, Lrrc30, Upf2, B3galt5, Myo1e, Caskin1, Rab37, Mrps22, Cul4a, Mcts2,
Lats1, Gmpr, Brpf3, Samhd1, Cpne9, Plvap, Dtnb, Pygo1, Bbx, Pkp1, Pcgf3, Arpc2, Wnt10a, Ubxn8, Mtmr14, Hoxc10, Icam2, Grpr, Dnmt3b, Igsf8, Khsrp, Pitpnc1, Ddi2, Gmfb, Spc25,
Otud4, Fgf2, Ttll13, P4hb, Ptpn2, Taco1, Trim42, Tle4, Dnajc27, Fbxw4, Adamts1, Rnf114, Cadps2, Tut1, Sipa1, Ryr1, Atxn10, Rhbdl2, Slc31a2, Fscn2, Emx1, Stau2, Dbx2, Pigz, Akap12,
Fgf5, Them5, Pttg1ip, Clcn7, Tmem41b, Eng, Rnf207, St6gal2, Spata19, Slc44a2, Stard7, Adamts20, Pak4, Pdha2, Zic1, Klk7, Ddx20, Sharpin, Hpcal1, Fgb, Sfi1, Rtp3, Chmp4c, Abi3, Zbed3,
Hr, Uck1, Prrt4, Tnfaip8l1, Ak5, Slc6a11, Plcb1, Klf1, Cyc1, Cgn, Prss37, Map3k9, Lgals1, Gcgr, Arap1, Znrf1, Naa38, Cxadr, Clic3, Cryba2, Psors1c2, Rnf32, Efemp2, Vps11, Sh3glb2,
Rfng, Ltbp4, Txndc17, Prpf38b, Grk6, Asl, Tap2, Myb, Cebpg, Elovl6, Cmtm3, Cabyr, Krt19, Pls3, Gatad1, Eif5, Tsen54, Pcp2, Ap1g2, Nr2e1, Psma5, Hmgb4, Pcyox1l, Pcp4l1, Cops7b,
Mgmt, Haus6, Hnrnpr, Pmepa1, Krt84, Crtc1, Brd7, Barx2, Slc22a23, Fam20c, Acvr1c, Asb1, Ptma, Dkk4, Cytl1, Rabepk, Lalba, Irx3, Spaca4, Tox3, Slc29a1, Dmrt2, Fkbpl, Mtpn, Hoxb8,
Hpcal4, Ccdc126, Sncb, Tef, Dgkq, Junb, Pvalb, Tssc4, Hoxb6, Cd79a, Ppm1g, Mgat3, Rgs8, Aldh1a2, Scamp4, Cd302, Cmklr1, Rgs20, Gkap1, Ntn4, Hic2, Pgr, Hspa5, Slc25a38, Fgr,
Ankrd13d, Hes6, Ism1, Thbd, Meis2, Hbegf, Pcdhga6, Myrip, Pax3, Lmbrd2, Gcnt2, Cacna2d1, Stoml3, Npas2, Sf3b4, Lrch4, Tspan3, Rhebl1, Mansc1, Eppk1, Myl12b, Mmp8, Ccr7, Tex9, Rraga,
Sema4c, Calm1, Inhbb, Pde2a, Tm9sf4, Kif3b, Napb, Slc2a13, Plin2, Papln, Trpv3, Trim14, Hoxa9, Eif4g1, Masp1, Snx13, Lrrc38, Tspan33, Cycs, Foxk1, E2f5, Tulp4, Lcn8, Timm8b, Trak2,
Lgals3, St3gal3, Fem1a, Spryd4, Chga, Gpr157, Zcchc8, Nedd9, Panx1, Zfc3h1, Rreb1, Irs1, Grip1, Ndufb3, Wwc2, St6galnac1, Nup43, Ano1, Mtor, Lbh, Kcnab2, Bend7, Tstd1, Mdp1, Kctd9,
Hoxd13, Fktn, Cela2a, Dync2h1, Klk14, Serpinh1, Eid2, Lrrc4, Bcl2l11, Trim11, Tmem11, Olfml2a, Auts2, Vav1, Cd79b, Prss27, Ubr3, Ctcfl, Kynu, Rbm38, Myh9, Neu2, Scamp3, Sctr, Cabp7,
Rinl, Neurl2, Nid2, Pfas, Elfn2, Pcsk6, Bid, Snx30, Gar1, Arhgef17, Wnt1, Slco2b1, Map3k8, Nsun3, Stmn3, Camk1d, Cdk5rap2, Gsc, Spdef, Rwdd2a, Emilin1, Dnajb4, Tmem141, Nfib, Shb,
Kpna1, Gli1, Prg3, Cxcr5, Nsfl1c, Nfatc4, Rpl19, Sdr9c7, Slc16a8, Fam180a, Dapk1, Isca1, Itgb1bp2, Rassf5, Ap1m2, Sh2b1, Ppp2r5a, Cbx8, Adamts16, Kif21b, Zbtb7c, Ngf, Pcdhgb6, Amph, Tesc,
St3gal4, Nmb, Ppat, Arl2bp, Ret, Zcchc9, Cnnm3, Rit1, Pecam1, Ikzf1, Ly6d, Polr2c, Itgad, Tmem191, Cadm3, Fkbp9, Dock6, Dlg4, Eif3c, B3galt6, Itpr3, Cldn18, Ecsit, Rnf220, Shroom2,
Ndufv3, Rbm15b, Shisa5, Pds5a, Adam17, Rin3, Lbp, Ppp1r2, Wfikkn1, Shbg, Col5a3, Phc2, Nadsyn1, Acrbp, Cdk13, Cxcl12, Bard1, Kcnh3, Tfpi, Snx18, Rnd2, Myo1f, Slc14a1, Ccdc85c, Hspb1,
Hes1, Sohlh1, Aldh9a1, Sarm1, Psd4, Ctsd, Add3, Nans, Zdhhc6, Uvrag, Mcoln1, Slc39a4, Tmprss12, Tmprss7, Smoc2, Arrdc5, Actr6, Slc44a4, Foxf2, Sfrp2, Tmem120a, Mvp, Tspyl2, Sun1, Itgb1,
Twist1, Slc5a5, Tmprss9, Ascc3, Oxr1, Mustn1, Xab2, Arrdc3, Aqr, Med13l, Lonrf1, Prodh2, Capn8, Dnttip1, Lmna, Senp8, Wsb2, Pdp1, Relb, Grm7, Kcnk5, Timcc, Bcat2, Capza2, Rpl7,
Unc119, Ppan, Jag2, Lmf1, Ramp1, Clcn5, Kprp, Eif3d, Csdc2, Terf2ip, B4galnt1, Optn, Ino80, Vezt, Ift38, Rnf170, Prr13, Ptger1, Hmgcll1, Btnl2, Plin4, Muc15, Inpp4a, Iqcf3, Lcmt2,
Ajap1, Pklr, Amn, Prkab1, Flnc, Tmem125, Mmp28, Vegfb, Timd4, Csnk2a2ip, Slc25a25, Cxxc5, Armc5, Rfk, Mtrr, Capzb, Ppfibp1, Olig1, Htr1b, Gtpbp10, Snph, Slc22a5, Dnlz, Gpld1, Ccdc159,
Lmx1a, Stx11, En1, Sh2d2a, Cited1, Golga3, Plk1, Ntf3, Gemin4, Npnt, Dolpp1, Prlhr, Rras, Birc2, Uap1, Gfm1, Pik3ip1, Slc34a3, Slc29a4, Prss8, Pmf1, Rab5b, Opa1, Cdh4, Hectd3,
Unc5cl, Rasa4, Ip6k1, Foxd4, Nde1, Ccdc97, Bag5, Ppp1r15a, Cad, Ppp2r5b, Gdi2, Otoa, Zbtb34, Sertad4, Foxl2, Gemin5, Fmnl1, Mchr1, Vasp, Zic5, Polr2g, Rbp7, Pdgfa, Plod3, Fes, Slc26a6,
Rab6b, Smarca1, Gps2, Klc4, Pax4, P4ha1, Foxn1, Tmem140, Cdyl2, Stag1, Igsf9b, Ihh, Tmem176a, St6galnac6, Lrrc8b, Vamp8, Cdc42ep1, Foxe3, Kng1, N4bp2l1, Ccr1, Syt5, Pla2g12b, Gpr34, C1qtnf5,
Hecw1, Dclk3, Etv4, Slc19a2, Egr3, Arih2, Il17f, Bcl9l, Cdx2, Ucn, Gal3st3, Snx19, Vps37b, Rab3ip, Rab3gap1, Sfmbt1, Exosc7, Utrn, Pdzd9, Gpt, Vax1, Pcdhac2, Rnf39, Slc10a1, Rapgefl1,
Ccnf, Osbpl3, Arid3b, Dnmt1, Zbtb24, Tuba1a, Eef2, Pelp1, Rab26, Chuk, Frrs1, Nampt, Zfp42, Jup, Coq10b, Xylb, Lmo2, Cpne5, Commd5, Ptpn18, Stag2, Ttll1, Msln, Cinp, Elf2,
Hoxd10, Mfn2, Tubal3, St8sia6, B4galt5, Foxn4, Lpl, Stk32b, Cobl, Ncbp1, Atox1, Cripto, Cdk5r1, Atp2a1, Dhx32, Apbb2, Fermt1, Pgp, Fam20b, Tmed8, Unc13c, Nfrkb, Abt1, Neurod1, Lrp2,
Gpr153, Crlf2, Orai1, Qsox2, Glrx5, Rhobtb1, Tm6sf1, Aldoa, Fkbp14, Rgs6, Ncald, Nacc2, Cpsf4, Psmb1, Spop, Cdh7, Htr1a, Sohlh2, Gsr, Cylc1, Amz1, Mysm1, Hrh2, Cplx2, Tbc1d22b,
Sez6l, Trim52, Rpl10a, E2f8, Alx4, Gsk3a, Tspo, Wdr89, Sct, Tbc1d12, Fgfr1, Vash1, Cdk5, Gnptg, Rhov, Cyp1b1, Dok1, Eif4g3, Spsb2, Onecut2, Stra8, Rab3b, Kcnk16, Hspa13, Pyroxd1,
Wdr91, Sp9, Nomo1, Ilkap, Irak2, Ptprs, Rai1, Atf3, Six3, Fam107b, Dio3, Snrnp35, Pigv, Ccdc77, Fam107a, Nfix, Sox10, Tlx2, Scrt2, Morf4l1, Gapdh, Dlx3, Spag7, Dhx37, Sema6b,
Nlk, Syt11, Shc4, Ccng2, Melk, Alg8, Arc, Chpf, Ccdc88b, Eps8l1, Cspg5, Pon1, Mpnd, Exog, Stip1, Edaradd, Mmgt1, Bcl2l12, Acd, Agbl3, Gpr143, Agt, Rasgrp2, Myocd, Sema3b,
Rragc, Hmgxb3, Sack1f, Kifc1, Ndrg4, Klhl21, Lmtk3, Alg9, Fbxo24, Ifngr1, Uso1, Notch1, Srgap2, Baz2a, Adcyap1, Actl6b, Igf1, Itpripl2, Rho, Zdhhc20, Ogfr, Vta1, Prdm16, Coq5, Tubb6,
Fosl2, Ikbkg, Slc30a2, Gdpd5, Morn3, Cspp1, Glp1r, Rims2, Slco5a1, Mast1, Arhgdia, Rnf186, Adamts14, Slc7a6, Mecr, Gpr4, Tcf7l2, Dchs1, Mafa, Fosl1, Esco1, Lsm7, Tbc1d21, Tbpl2, Flywch1,
Ankrd13b, Adipor1, Wdr83, Slc39a2, Echdc2, Slc37a1, Glul, Crlf1, Gpd1l, Crabp2, Zbtb38, Mx1, Klhl25, Chek2, Meis3, Spsb4, Atoh1, Fbxl14, Asb18, Senp3, Ang, Camsap1, Lime1, Usp12, S100a16,
Ier5l, Trps1, Tead1, Gfpt1, Ppp1cc, Cd40, Wnk1, Golm1, Rabep1, Frs3, Tmem91, Arl10, Klhl24, Pou4f1, Tesk1, Tmem223, Rps16, Pld2, Anxa7, Mical2, Cnn1, Odf2, Cmtm6, Tnxb, Ebna1bp2,
Ace, Nr4a2, Golt1a, Parvg, Zdhhc8, Polr3h, Ttc22, St7, Rergl, Wdr4, Nfe2l1, Lce1d, Kif5c, Lbx1, Slc5a10, Cel, Vps13c, Mrpl35, Epsti1, Pax2, Cacna1g, Stk40, Zdhhc1, Slc38a12, Ddx23,
Slc1a2, Gpa33, Treh, Cyp17a1, Hs6st1, Entpd8, Hoxc4, Wfdc5, Fkbp1a, Alkbh6, Trappc3, Trim54, Bmi1, Mmp15, Pus7, Paqr6, Exoc3, Tubb3, Ap2a2, Clpp, Plxdc2, Krt6a, Bhlhe41, Vapa, Eln,
Exd2, Cd34, Sec22a, Invs, Nherf2, Dao, Dgcr8, Enpp2, Csnk1g1, Nell2, Atf4, Msx1, Idua, Cdr2l, Sox4, Ext1, Fign, Acsf3, Coro7, Snw1, Rab9b, Gbp6, Stk38, Cldn4, Ccdc142,
Tmem50a, Fbxw2, Plcl2, Dcakd, Pole2, Sgpp2, Rgs12, Setx, Mafg, Spic, Ino80c, Nmnat1, Ei24, Furin, Mybphl, Drc5, Dnase2b, Adra1a, Atpaf1, Midn, Fstl1, Astl, Arrdc4, Cacng6, Itga6,
Cd93, Bhlha15, Tnr, Col23a1, Kcnj5, Hecw2, Sox15, Corin, Ccdc112, Zbtb3, Elmo2, Acacb, Eif4ebp2, Trim9, Cdh8, Casz1, Fdxr, Prrx1, Dlat, Rab40b, Slc45a4, Eif4a3, Mapre3, Fnbp1, Ndufv2,
A3galt2, Vit, Atp6v1a, Gprc5a, Zswim1, Glo1, Lcor, Rac3, Malt1, Wfdc11, Ppp3cb, Adar, Etnk1, Saxo6, Hpse2, Dstyk, Brd9, Lnpep, Renbp, Slc6a9, P2rx1, Tpi1, CLCA4, Sigirr, Ky,
Tbc1d22a, Sv2c, Angel2, Zfp36, Hdac1, Phyhd1, Mtx3, Dip2b, Tln1, Xpnpep2, Mbl2, Snrpc, Nmt1, B3gnt7, Larp6, Rad54l, Tlx3, Msx2, Ehd1, Epcam, Hoxa2, Rrm2, Ulk3, Ccdc91, Ppp1r12b,
Ccnb2, Rgs10, Thbs3, Pik3c2a, Tmem130, Pck2, Hsd17b1, Gtf2h4, Iqgap2, Ccdc88a, Dnajc5g, Atp6v1c2, Ppp1r16b, Gclm, Scnn1b, Arhgap17, Pak2, Rab5c, Orm2, Leng8, Ebf1, Mmel1, Galnt10, Banp, Gsx1,
Nrbp1, Hmg20a, Mfrp, Ctdspl, Angptl3, Dner, Ercc2, Six4, Pacsin1, Akap3, Slc17a5, Rasl11a, Set, Ppp1r13l, Tmem89, Ttn, Bcar3, Usp19, Tnk2, Rxfp3, Tmem163, Cebpa, Lpgat1, Eps8l2, Cds2,
Kif1a, Chst2, Mrpl39, Relt, Cdipt, Nagpa, Hes2, Phyh, Ap4s1, Brms1, Lamc3, Mmp16, Bbs2, Ncoa4, Adra2c, Taf7l, Erc1, Serpina6, Myh10, Slc30a3, Sphkap, Treml4, Tatdn2, Lpcat4, Slc25a1,
Jag1, Oscar, Ube2s, Zc3h7a, Hars2, Slc35b3, Arhgef1, Sms, Sim2, Prss1, Slc35e3, Hoxc13, Mrpl9, Banf1, Negr1, Nkx2-1, Pdhx, Grip2, Gosr1, Maz, Sfrp1, Abca4, Cd244a, Pld4, Atxn1,
Glrb, Barhl1, Psap, Mageb18, Mbp, Krtap10-4, Gaa, Ctrl, Sdk2, Med26, Egln2, Cldn5, Sirt4, Tcp11, Matn1, F2rl1, Fzd1, Artn, Me3, Doc2b, Pnrc1, Slc6a19, Wdr6, Ephb4, Rbm26,
Unc5a, Brwd3, Abtb1, Bri3bp, Gabrb2, St6gal1, Pcdhgc4, Shd, Tal1, Chchd1, Gpr87, Armc10, Cap2, Pilra, Rcc2, Hand2, Adipoq, Zic3, Slc5a1, Otp, Adrb1, Taar6, Afp, Rps3a1, Mef2b,
Rtn4rl1, Fam13a, Ackr5, Atp8a1, Scn5a, Ppox, Mtpap, Zbtb1, Abhd11, Sema6a, Ppp1r3e, Sox3, Ccr10, Plekho2, Prm3, Zdhhc24, Alx3, Ptcd2, Rela, Trim67, Cyb5r2, Fkbp1b, Hcfc2, Pnpt1, Gcnt7,
Hexim1, Plcd1, Numb, Rps4l, Mgp, Ift70b, Grwd1, Olig2, Msto1, Ffar2, Rgs16, Lfng, Foxp4, Cma1, Mttp, Ldha, Bsdc1, Rccd1, Vps8, Myo18b, Hoxa11, Klk11, Scpppq1, Asxl1, Xrn2,
Vps41, Pfkl, Ccdc120, Trub1, Gtpbp8, Npm2, C1ql1, Rbm14, Tbx15, Dedd, Odf1, Fshb, Lin7b, Tbl1xr1, Nrbf2, Ogdhl, Pdia6, Phox2b, Lrig2, Anapc4, Pir, Atp6v1b1, Myf6, Vldlr, Nup50,
Trpc1, Cdc42ep2, Ift122, Slc4a9, Vamp4, Spag1, Lrp5, Rfc1, Tsc22d3, Mfsd6l, Mdk, Paqr3, Sox12, Cpt1b, Eif3b, Necab2, Sdhb, Dusp8, Nub1, Trnau1ap, Tmem18, Map6d1, Nfe2l2, Mettl6, Krtcap3,
Pycr2, Golga7, Csf2ra, Hoxd11, Egr2, Crb2, Apaf1, Mycn, Mtnr1b, Rhbdf1, Rab3il1, Grem1, Creb3l2, Arhgef6, Slc15a5, Rgs14, Sfrp4, Nfia, Rgs18, Hsd17b2, Spg11, Ccdc107, Slc35f5, Tnk1, Lefty2,
Tbl3, Acad11, Dctd, Arhgap24, Lancl1, Dkkl1, Slc16a3, Bms1, Wipi1, Wdtc1, Rasgef1b, Elovl3, C1qtnf6, Fbxo31, Slc44a1, Tbx3, A4galt, Tff1, Ripk1, Ccdc42, Cdkl1, Usp9x, Nbea, Krt1, Slc16a13,
Arhgap31, Crtc3, Becn1, Sec22c, Eya4, Tuft1, Birc3, Dhrs7b, Scn10a, Slc27a2, Cope, Polq, Mmp13, Clcnkb, Nudt7, Alg6, P2rx4, Igsf11, Sall1, Gpr84, Hoxb13, Fpgs, Casp8, Adamts7, Lyzl4,
Gbx2, Nefl, Pygl, Tmem131, Cux2, Cldn23, Gpr152, Plcb4, Cfl2, Tasp1, Pin1, Gpc1, Elf4, Nup85, Ubb, Smarcd1, Akr1b10, Pax5, Npl, Psmb7, Fem1b, Ptprg, Myo19, Gins3, Spsb1,
Mettl14, Zmat2, Sertad2, Atxn7l3, Acp5, Nat2, Fzd2, Nr2c2ap, Eif4ebp3, Tor1aip2, Trpc3, Wdr12, Tle3, Epha4, Mrc2, Actb, Prkcz, Rpl34, Zbtb41, Trhde, Smurf2, Nop16, Tmem51, Barhl2, Pou5f1,
Rab25, Chchd4, Exoc4, Fbxo27, Sgsh, Arsb, Nrg4, Gtf2f2, Klhdc7b, Glra1, Mypop, Efna4, Crisp2, Sema3f, Grid2ip, Rpn1, Pcolce, Prh1, Cdk5r2, Kdelr1, Smyd3, Pitpnm2, Zfand2b, Slc6a5, Glb1l2,
Fam184b, Top2b, Ttpal, Fbxw10, Cd14, Uncx, Rtn3, Unc5d, Sfrp5, Tmem82, Styxl1, Eif6, Nras, Gjd3, Igfbp3, Ifngr2, Mras, Myoz1, Mta2, Hspb9, Usp11, Sesn3, Trim26, Nbeal1, Fgf17,
Lrfn4, Morf4l2, Ntng1, Hoxc5, Bcar1, Cops7a, Rps6ka3, Cdc42bpb, Ccr8, Bdnf, Agxt, Loxl4, Lrrc26, Hand1, Dpp3, Runx3, Ciapin1, Zbtb7b, Itga7

Study: PMID:22020125
